# GOBP_EXONUCLEOLYTIC_TRIMMING_TO_GENERATE_MATURE_3_END_OF_5_8S_RRNA_FROM_TRICISTRONIC_RRNA_TRANSCRIPT_SSU_RRNA_5_8S_RRNA_LSU_RRNA

Organism: Homo sapiens
Source: MSigDB 2026.2.Hs, GO biological process

exonucleolytic trimming to generate mature 3'-end of 5.8S rRNA from tricistronic rRNA transcript (SSU-rRNA, 5.8S rRNA, LSU-rRNA)

Members (10):
ERI1 ERI2 ERI3 EXOSC1 EXOSC10 EXOSC2 EXOSC3 EXOSC7 EXOSC8 EXOSC9

Exact source: GO:0000467
